central nervous system neuron differentiation
Bos taurus, Gene Ontology annotations

The process in which a relatively unspecialized cell acquires specialized features of a neuron whose cell body resides in the central nervous system.

Identifier: GO:0021953
Parent terms: is a neuron differentiation; part of central nervous system development
Child terms with annotated genes: ventral spinal cord interneuron differentiation (1); spinal cord motor neuron differentiation (4); spinal cord association neuron differentiation (1); commissural neuron differentiation in spinal cord (1); cerebellar Purkinje cell differentiation (1); cerebellar granule cell differentiation (3); pyramidal neuron differentiation (2); forebrain neuron differentiation (16); olfactory bulb interneuron differentiation (2); central nervous system neuron development (26); amacrine cell differentiation (3); retrotrapezoid nucleus neuron differentiation (1); midbrain dopaminergic neuron differentiation (4)
Aspect: biological process
Evidence codes: IBA biological aspect of ancestor

Genes annotated directly (3):
- BRINP1 (BMP/retinoic acid inducible neural specific 1): involved in, IBA
- BRINP3 (BMP/retinoic acid inducible neural specific 3): involved in, IBA
- NR4A2 (nuclear receptor subfamily 4 group A member 2): involved in, IBA

Further genes annotated to more specific terms (51):
- ROBO2 (roundabout guidance receptor 2)
- DRAXIN (dorsal inhibitory axon guidance protein)
- ARHGAP35 (Rho GTPase activating protein 35)
- TUBA1A (tubulin, alpha 1a)
- CSF1R (colony stimulating factor 1 receptor)
- PLXNA1 (plexin A1)
- B4GALT6 (beta-1,4-galactosyltransferase 6)
- PHOX2B (paired like homeobox 2B)
- LHX6 (LIM homeobox 6)
- WNT1 (Wnt family member 1)
- WNT5A (Wnt family member 5A)
- TBR1 (T-box brain transcription factor 1)
- NTRK2 (neurotrophic receptor tyrosine kinase 2)
- PLXNA3 (plexin A3)
- GBA2 (glucosylceramidase beta 2)
- MNX1 (motor neuron and pancreas homeobox 1)
- LHX8 (LIM homeobox 8)
- RAC1 (Rac family small GTPase 1)
- C1H21orf91 (chromosome 1 C21orf91 homolog)
- MAP2 (microtubule associated protein 2)
- SPAST (spastin)
- C5H12orf57 (chromosome 5 C12orf57 homolog)
- SEMA3E (semaphorin 3E)
- BLOC1S2 (biogenesis of lysosomal organelles complex 1 subunit 2)
- NFIB (nuclear factor I B)
- TAOK1 (TAO kinase 1)
- UQCRQ (ubiquinol-cytochrome c reductase complex III subunit VII)
- WNT2 (Wnt family member 2)
- PROX1 (prospero homeobox 1)
- CBLN1 (cerebellin 1 precursor)
- CHD5 (chromodomain helicase DNA binding protein 5)
- INHBA (inhibin subunit beta A)
- PTF1A (pancreas associated transcription factor 1a)
- SPTBN4 (spectrin beta, non-erythrocytic 4)
- ASCL1 (achaete-scute family bHLH transcription factor 1)
- NRP2 (neuropilin 2)
- EPHA4 (EPH receptor A4)
- NEUROD1 (neuronal differentiation 1)
- KIFBP (kinesin family binding protein)
- LHX5 (LIM homeobox 5)
- SIN3A (SIN3 transcription regulator family member A)
- FAIM2 (Fas apoptotic inhibitory molecule 2)
- LMO4 (LIM domain only 4)
- RAPGEF2 (Rap guanine nucleotide exchange factor 2)
- NOVA2 (NOVA alternative splicing regulator 2)
- PAFAH1B1 (platelet activating factor acetylhydrolase 1b regulatory subunit 1)
- GRID2 (glutamate ionotropic receptor delta type subunit 2)
- NPY (neuropeptide Y)
- A0A3Q1M683
- NEUROD4 (neuronal differentiation 4)
- TBX20 (T-box transcription factor 20)
